microRNA set: Wdr44
Species: Mus musculus
Database: miEAA, NPInter precursor

microRNAs (2):
- mmu-mir-23a
- mmu-mir-23b
